Organism: Caenorhabditis elegans
Source: Alliance of Genome Resources disease annotations
Evidence codes: IEA electronic annotation

Associated genes (6):
- dhs-8 (SDR family NAD(P)-dependent oxidoreductase): implicated via orthology, IEA based on WWOX (Hsa)
- DC2.5 (DeHydrogenases, Short chain): implicated via orthology, IEA based on WWOX (Hsa)
- K10H10.6 (Ketoreductase domain-containing protein): implicated via orthology, IEA based on WWOX (Hsa)
- dhs-7 (NAD(P)-binding protein): implicated via orthology, IEA based on WWOX (Hsa)
- E04F6.15 (DeHydrogenases, Short chain): implicated via orthology, IEA based on WWOX (Hsa)
- F32A5.8 (DeHydrogenases, Short chain): implicated via orthology, IEA based on WWOX (Hsa)

Disease: developmental and epileptic encephalopathy 28
A developmental and epileptic encephalopathy characterized by onset in the first months of life of refractory seizures, severe axial hypotonia, and profoundly impaired psychomotor development that has material basis in homozygous or compound heterozygous mutation in the WWOX gene on chromosome 16q23.
Identifier: DOID:0080452
Synonyms: DEE28; early infantile epileptic encephalopathy 28; EIEE28
Parent terms: is a early infantile epileptic encephalopathy; is a autosomal recessive disease; is a developmental and epileptic encephalopathy
